microRNA set: neutral amino acid transport (GO:0015804)
Species: Mus musculus
Database: miEAA, GO Annotations indirect mature

microRNAs (49):
- mmu-miR-466l-5p
- mmu-miR-466h-5p
- mmu-miR-149-5p
- mmu-miR-342-3p
- mmu-miR-17-5p
- mmu-miR-466m-5p
- mmu-miR-876-5p
- mmu-miR-466j
- mmu-miR-181a-5p
- mmu-miR-136-5p
- mmu-miR-466o-3p
- mmu-miR-26a-5p
- mmu-miR-1195
- mmu-miR-30e-5p
- mmu-miR-466i-5p
- mmu-miR-450b-5p
- mmu-miR-706
- mmu-miR-709
- mmu-miR-1199-5p
- mmu-miR-466i-3p
- mmu-miR-466d-5p
- mmu-miR-377-3p
- mmu-miR-466f-3p
- mmu-miR-7b-5p
- mmu-miR-194-5p
- mmu-miR-466k
- mmu-miR-129-5p
- mmu-miR-707
- mmu-miR-692
- mmu-miR-1949
- mmu-miR-15a-5p
- mmu-miR-19b-3p
- mmu-miR-490-5p
- mmu-miR-669m-5p
- mmu-miR-362-3p
- mmu-miR-298-5p
- mmu-miR-3089-5p
- mmu-miR-324-3p
- mmu-miR-466n-5p
- mmu-miR-694
- mmu-miR-3473c
- mmu-miR-297a-5p
- mmu-miR-363-5p
- mmu-miR-425-5p
- mmu-miR-34b-5p
- mmu-miR-669h-5p
- mmu-miR-466m-3p
- mmu-miR-329-3p
- mmu-miR-124-3p
